PMC9732417-mmc6.xlsx-Up In Females FC 0 5-Gene Names Primary X
Homo sapiens, Enrichr library Rummagene signatures

Study: PMC9732417
Set type: gene sets mined from supplementary tables of open-access papers
Resource: https://rummagene.com/

Labelled up (163):
AAMDC, ABCA6, ACTN1, ADD1, AHSG, AKAP12, ALB, ALDH1A1, ANPEP, ANXA3, APOD, ARG2, BAG2, BAG3, BAK1, BASP1, BAZ1B, CA2, CASKIN2, CAV1, CAVIN1, CAVIN3, CBX8, CCDC127, CCDC61,
CCL2, CD14, CD200R1, CD200R1L, CD55, CDC42EP2, CFL2, CKAP4, CNN3, COL4A2, COL6A1, CRYAB, DGKQ, DPYSL3, DUSP23, EGFR, EHD2, EIF1AX, EIF1AY, EIF4EBP2, EMILIN2, ENAH, EPHB2, EYA3, FCHSD1,
FERMT2, FGF2, FHL2, FLNB, FNDC3B, FUCA2, GALC, GALNS, GFPT2, GNAI1, GPR84, GSDMD, GSTM2, GSTT2, GSTT2B, HACL1, HBB, HBD, HDGFL3, HSPA2, IL3RA, ITGA1, KIF3B, KRT18, KRT7,
KRT8, LAP3, LIG1, LMBRD1, LMCD1, LMO7, LPAR5, MIF, MINDY1, MMAB, MRC1, MYH10, MYO1B, MYO1C, MYO1D, NAGLU, NCKAP1, NDRG1, NEXN, NNMT, NPL, NQO1, NR4A3, NUDT2, P4HA2,
PALLD, PDLIM1, PDLIM2, PDLIM7, PFKM, PON2, PPFIA3, PPL, PRKCA, PSMB6, PTGR1, PTPN9, PUDP, PVALB, PYGB, QPRT, RAB23, RBP1, RCN1, RELL1, RPL37, RPS26, RPS26P11, S100A1, S100A13,
S100A16, SAMSN1, SCRN2, SELENBP1, SELENOW, SEPTIN8, SERPINA1, SERPINB2, SERPINB9, SERPINE2, SERPINH1, SH3PXD2A, SLCO2B1, SORBS2, SPINT2, SPTAN1, SPTBN1, SUSD6, SYNPO2, TAGLN, TAGLN2, TAGLN3, TAPBPL, TGFB1I1, TGFBI,
TGM2, THBS1, TNFAIP6, TNFSF13, TPM1, TPM2, TPPP3, TTC9C, UAP1, UGDH, VCL, VTA1, XAF1
